# phosphatidylserine lysophospholipase A1 activity

Organism: Xenopus tropicalis
Source: Gene Ontology annotations
Aspect: molecular function
Evidence codes: IBA biological aspect of ancestor; ISS sequence or structural similarity

Catalysis of the reaction: a 1-acyl-sn-glycero-3-phospho-L-serine + H2O = sn-glycero-3-phospho-L-serine + a fatty acid + H+.

Genes annotated directly (2):
- abhd12 (abhydrolase domain containing 12): enables, ISS; IBA
- abhd12b (abhydrolase domain containing 12B): enables, IBA

Identifier: GO:0120560
Synonyms: phosphatidylserine lysophospholipase A1-type activity
Parent terms: is a lysophospholipase A1 activity
